Gene list: RMGI
Species: Homo sapiens
Database: Harmonizome dataset CCLE Cell Line Gene CNV Profiles
Description: Human tumor cell line from ovarian mesonephroid adenocarcinoma. (BRENDA Tissue and Enzyme Source Ontology, BTO_0004930)
Set type: cell line
Association: gene-cell line associations by copy number variation of gene across cell lines
Measurement: copy number variation by microarray

High copy number (932):
MTVR2 C17orf67 CUEDC1 RXFP1 SAP30L-AS1 RNF126P1 PSD4 PAX8-AS1 DGKE COIL MRPS23 WHAMMP2 TRIM25 RGPD4 SCPEP1 MIR3614 AKAP1 BCL3 C12orf75 FLJ42351 SLC20A1 TTL CHCHD5 POLR1B MIR5009
RAMP1 CKAP2L SEPTIN4 MTMR4 RNF43 HSF5 SUPT4H1 TNIP2 SRSF1 VEZF1 DYNLL2 OR4D2 MSX2P1 EPX OR4D1 MKS1 MPO LPO PCTP NOG TMEM100 ANKFN1 PAX8 TSPOAP1 MIR4736
MIR142 MMD STXBP4 HLF TOM1L1 COX11 C10orf62 ANKRD2 MMS19 UBTD1 DDI2 PI4K2A AVPI1 MRPL45P2 FAM193A TSPOAP1-AS1 PRRG1 FRAT1 ARHGAP19 FRAT2 MORN4 HOGA1 MIR454 GDPD1 PRR11
MIR301A SMG8 NME2 NME1 NME1-NME2 UTP18 RRP12 EXOSC1 PGAM1 ZDHHC16 SH3BP2 INPP4B MYL4 GOSR2 WNT9B WNT3 RPRML MIR5089 EFCAB13 KPNB1 NPEPPS TBKBP1 TBX21 MIR4729 DHX40
YPEL2 TBC1D3P2 RHOB KRTAP9-8 KRTAP9-3 EFCAB3 ITGB3 CDC27 PPM1E SKA2 RAD51C TEX14 OSBPL7 MRPL10 SCRN2 LRRC46 SP6 MIR5188 BRI3BP UBC DHX37 KIF2B CLTC CXCL8 ACSF2
CHAD RSAD1 EPN3 CACNA1G-AS1 MYCBPAP SPATA20 CNOT11 MIR5696 SNORD89 RNF149 CXCL6 LINC02089 GDF7 LDAH CA10 MBTD1 SPAG9 METTL2A ARHGEF10L INTS2 SP2 CDK5RAP3 COPZ2 MIR152 PRR15L
PNPO SAT1 RASSF6 PLEKHM2 ARHGAP19-SLIT1 SLIT1 TRIM37 SDC1 MRPL27 LRRC59 EME1 XYLT2 TANC2 MARCHF10 MRC2 TLK2 TBX2 LINC02875 HS1BP3 LIN52 FAM41C MED13 FGFR3 TACC3 CEACAM22P
TBX4 SNX11 MIR1203 CBX1 NFE2L1 MIR2909 AATF LOC100288069 LOC284080 TMEM92 DLX3 NGFR DLX4 PPP1R9B COL1A1 H1-9P SGCA PUM2 IGSF23 PHOSPHO1 FLJ40194 GNGT2 ABI3 ZNF652 LINC00115
C17orf78 ANKRD40 ABCC3 LUC7L3 TOB1 WFIKKN2 TOB1-AS1 LINC01128 TADA2A DUSP14 BRIP1 DDX52 PHB1 NXPH3 PDK2 SAMD14 ITGA3 MIR4531 B4GALNT2 PVR NEK9 MIR4737 RNFT1 CA4 SCARNA20
HEATR6 TBC1D3P1-DHX40P1 WFDC21P LOC653653 HNF1B ACACA TBC1D8 CACNA1G SPOP SLC35B1 SYNRG LINC00548 LINC00332 HOXB5 MIR10A HOXB4 SOCS7 RPS6KB1 HOXB1 HOXB2 HOXB3 FLJ45513 TAC4 KAT7 CEACAM19
CEACAM16 TMED10 LINC01220 FOS FAM117A LASP1NB RELB APOC4 APOC4-APOC2 APOC1P1 APOC2 CLPTM1 TUBG2 PLEKHH3 CCR10 CNTD1 VPS25 WNK4 COA3 RAMP2-AS1 RAMP2 TUBG1 FBXO47 HOXB-AS3 HOXB6
HOXB13 HOXB8 TTLL6 HOXB7 PRAC2 PRAC1 MIR3185 HOXB9 MIR196A1 CALCOCO2 GIP ATP5MC1 UBE2Z SNF8 IGF2BP1 CBLC BCAM MRPL45 GPR179 IL2 HCRT KCNH4 GHDC APOC1 ADAD1
LOC440434 FGF2 THRA PRDM5 BBS12 IL21 CETN4P BLTP1 HSD17B1 ARHGAP23 HSPB9 KAT2A RAB5C NKIRAS2 DHX58 PSMC3IP COASY MLX PPM1D CNP DNAJC7 LASP1 CWC25 MIR4727 SPMAP1
MIR4734 MIR4726 CNTNAP1 LRRC37A11P EPOP ANKRD50 APOE NBR2 BECN1 RUNDC1 RND2 VAT1 RPL27 IFI35 LINC00671 PTGES3L AOC3 G6PC1 AOC2 AOC4P PTGES3L-AARSD1 AARSD1 PSME3 NAGLU USP32
NUDT6 ANXA5 SMIM43 PP12613 EXOSC9 CCNA2 BBS7 CSF3 MED24 TRPC3 SRCIN1 MIR5010 ZNF385C RETREG3 PSMB3 CISD3 PIP4K2B MLLT6 RPL23 SNORA21 PCGF2 LOXL4 EZH1 LOC100131347 MIR1973
UBTF SLC4A1 NDNF BCAS3 NECTIN2 TOMM40 ATXN7L3 TMUB2 HROB ASB16-AS1 ASB16 STAT5B HYAL3 NAA80 IFRD2 MAD2L1 HYAL1 STAT5A HYAL2 TUSC2 KRT14 ARSJ KRT9 ATP6V0A1 RBM5-AS1
MYOZ2 ODAD4 RBM6 NEUROG2 MIR1243 MIR367 MIR302C MIR302B MIR302A MIR302D ZGRF1 LARP7 TNIP3 R3HCC1L SLC25A39 SKAP1 TRAM1L1 KRT13 YWHAEP7 LINC00974 ITGA2B GRN FAM171A2 G6PC3 TMEM101
NAGS LSM12 KLHL10 KLHL11 EIF1 KRT19 KRT15 CD300LG FAM215A RASSF1 GNAI2 LSMEM2 SEMA3B LRRC3C GSDMA PSMD3 C4orf33 PLK4 HSPA4L SLC25A31 ARLN USP53 FABP2 ACLY KRT17
KRT42P KRT16 MSI2 LINC01061 CHCT1 TIFA AP1AR ALPK1 GPATCH8 KRTAP17-1 KRTAP16-1 ARL5C RUNDC3A CAVIN1 STAT3 PPY KRT32 KRT38 KRT35 LOC100505782 KRT36 KRT31 KRT37 PYY HDAC5
MIR2117 NT5C3B GAST HAP1 ORMDL3 INTU RBM5 METTL14 MAP9 NPY2R FAT4 MIR2054 PITX2 PCDH10 SPRY1 LINC01091 ENPEP GJC1 HIGD1B IDH2 KRT33A MAB21L2 HEXIM2 HEXIM1 PLXDC1
KRT20 FZD2 LOC645513 ARL4D DUX4L7 PCDH18 FKBP10 P3H4 SYNPO2 JUP CCDC200 TMEM106A MPP2 SNORA24 SNHG8 PABPC4L CEP170P1 SEMA4B CIB1 GDPGP1 TTLL13 GUCY1B1 ASIC5 TDO2 SEMA3F
GNAT1 SLC38A3 LARP1B NLRP7 NCR1 SEC24D KRT23 PGRMC2 PDE5A FCAR DBF4B FAM241A APPBP2 KRT33B GFAP DNAAF19 C1QL1 KIF18B EFTUD2 ADAM11 ARHGAP27 MIR577 UGT8 NDST4 ACBD4
RPL19 STAC2 CACNB1 KRT12 CAMK2D FMNL1 POU4F2 TBC1D9 ELOVL6 FAT1 DCAKD MPP3 ANK2 MEOX1 KRT39 KRTAP3-1 KRT40 KRTAP3-3 KRTAP3-2 KRTAP1-5 KRTAP1-3 KRTAP1-1 ETV4 KRTAP2-3 KRTAP2-2
NOAZFP KRTAP2-1 DHX8 LINC02210 UFSP2 CCDC110 CFAP96 ANKRD37 PDLIM3 LRP2BP NBR1 SEC24B NDST3 DUSP3 SOST PRSS12 ARF2P LOC644172 SLC7A11 SPPL2C ABHD18 RNF150 MFSD8 CFAP97D1 CCDC43
CFI CASP6 PLA2G12A MCUB NLRP2 SLED1 ACSL1 LOC731424 MIR3945 KRT10-AS1 KRT28 KRT10 LINC00499 MAP3K14 SPATA32 MAP3K14-AS1 LRRC37A4P LSM6 LINC01095 SLC10A7 MEIOC NMT1 UCP1 KRTAP4-3 KRTAP4-4
KRTAP4-1 KRTAP4-6 KRTAP4-5 KRTAP4-2 KRTAP9-1 KRTAP4-12 KRTAP2-4 KRTAP4-11 MAPT-IT1 MAPT-AS1 STOX2 EGF GAR1 LRIT3 RRH DUOX1 DUOXA2 DUOXA1 LINC00616 GSDMB ZNF827 SHF GASK1B ELMOD2 TRIP12
TLR3 TERB2 LINC01093 GP6 HELT NOCT TTC29 MIR548T KRT25 KRT26 KRT27 MDC1 TUBB IL15 KRTAP4-9 ESPL1 MED1 FBXL20 NRM PPP1R18 C4orf51 MMAA LOC100506122 SLC61A1 SORBS2
MGC45800 MYG1 PFDN5 TRAPPC11 RWDD4 FGB FGG FGA QRFPR STH EDNRA CASP3 CENPU CLDN22 CLDN24 ING2 LOC389247 CDKN2AIP TMEM144 SCOC-AS1 CLGN SCOC SPOCK3 LOC728175 LOC340017
JADE1 HPGD AADAT ABCE1 ANAPC10 MIR4799 HAND2 HAND2-AS1 LRAT RBM46 HMGB2 HSP90AA6P SCRG1 SAP30 MTNR1A DCHS2 GUCY1A1 ADAM29 MIR4276 SLC7A11-AS1 CFAP97 RARG SLC25A4 GJD3 MIR1305
SNX25 PLRG1 AAAS CTSO WWC2-AS2 CIBAR1P2 SFRP2 KRT24 TMEM184C CRHR1 MGARP NDUFC1 EPS8L1 RDH13 CEP44 FBXO8 RNU6-33P RNU6-34P FLOT1 IER3 MGST2 AFG2A KCNK5 TLR2 RNF175
ARFIP1 GLP1R SAYSD1 IRF2 DCTD ENPP6 SP7 FLJ38576 TENM3 F11 OTUD4 GALNT7 ELF2 PLEKHM1 KRTAP9-9 NEK1 SMAD1 GLRA3 F11-AS1 SLC2A9 CLCN3 HPF1 RAB33B SETD7 SH3RF1
TRIML2 ZFP42 TLL1 KRTAP9-4 TRIML1 KRT222 CBR4 ANXA2P1 NAA15 FHDC1 MND1 MIR3140 TIGD4 TMEM154 TMEM131L CYP4V2 KLKB1 DNAH8 MFAP3L TRIM2 ZPBP2 LOC339975 GRIA2 LINC00910 KRT34
SPCS3 SPATA4 GLRB FAM218A TRIM61 LOC100506085 CDC6 RARA TMEM192 TRIM60 PALLD GATB SP1 PRMT9 TNS4 TOP2A PPP1R12C PRSS48 MIR4453HG MIR4453 FAM3A DCLK2 SMIM31 HHIP-AS1 MIR1252
ASB5 MIR578 GK3 MSMO1 WDR17 APELA WWC2 DUOX2 FAM149A HHIP CCR7 FNIP2 IGFBP4 AGA ETFDH C4orf46 G6PD IKBKG USP38 WIPF2 ANP32CP MSL1 NR1D1 RAPGEFL1 KRTAP4-8
ANXA10 SMARCE1 LOC283194 NEIL3 FHIP1A MIR3688-1 MIR3688-2 SPMIP2 DDX60L VEGFC TKTL2 NPY5R NPY1R TMA16 PPID MIR3138 SH3D19 PLCD3 SNORD73A FBXW7 RBM34 SLC10A3 CTAG2 CASC3 RAPGEF2
LAGE3 PLXNA3 UBL4A DDX60 HSP90AA4P ZNF518B PDGFC DUSP5 FRG1 MAPT WDR1 ZBED11 MIR548I2 RPS3A GUSBP5 MIR664B DKC1 SNORA36A GAB3 SNORA56 TRIB3 SOX12 ZCCHC3 FGFBP2 FGFBP1
BLVRB KLHL2 UBE2V1 CPE NAF1 DRD5 PEDS1-UBE2V1 PEDS1 FBXL5 SCLT1 BST1 ACOXL SMARCA5 C1QTNF7 SCEL NRSN2 SYT1 MPP1 MIR572 HS3ST1 RBCK1 CLNK MARCHF1 CD38 ABHD17A
SERTAD3 TRERNA1 TNXB LINC01085 MAML3 BTBD2 FFAR3

Low copy number (910):
MIR25, SMAD3, ATOSA, SPRNP1, LRRC74B, PTPRF, NSL1, MIR106B, MCM7, MIR93, FGD4, AGBL3, OSGIN2, FAM78A, TEKT3, C9orf78, AIF1L, QRFP, BCL6, SYCE1, EXOSC2, DOLK, SH3GLB2, LRRC8A, TBC1D13,
PHYHD1, ENDOG, SPOUT1, MIR4316, RGS1, VAC14-AS1, OR2L13, PRDM12, CRAT, MIGA2, TMEM232, FAM114A2, NUP214, TOR1A, TOR1B, PTGES, NTMT1, ASB6, RIPK2, LINC00963, GPR107, NCS1, LOC100272217, LINC02913, IER5L,
KYAT1, NUP188, ASS1, RGS2, DOLPP1, HYDIN, ACSM1, C9orf50, GSPT1, FIBCD1, PTPA, VAC14, FUBP3, KCNMB2, ZNF185, PDLIM5, SEPTIN7, HEPACAM2, MIR653, MIR4652, MIR489, BET1, TFPI2, GNG11, GNGT1,
PEG10, SGCE, CASD1, COL1A2, MGC72080, ASNS, KANSL1L, ACADL, EPHA5-AS1, PRRX2, MID1, FZD1, CYP51A1, GPR143, MIR3680-2, MIR3680-1, FAM133B, SAMD9L, SAMD9, RBM48, PEX1, MGC16142, GATAD1, LRRD1, VPS50,
ASB4, PON2, PDK4, SEM1, DLX5, MIR591, DLX6-AS1, DLX6, SDHAF3, FNBP1, RAB3IP, TAL2, TMEM38B, MTERF1, OCM2, NR3C1, DPY19L2P4, FKTN, TEX47, STEAP4, SRI, HGF, GNAI1, GNAT3, DBF4,
SLC25A40, SLC44A1, FSD1L, ABL1, STEAP1B, KRIT1, ANKIB1, LAMA2, AKAP9, CALCR, PON3, LOC100506136, ARHGAP10, NOS1AP, ZKSCAN5, ZNF394, ZBED8L, ZNF655, MIR3609, TMEM130, BUD31, PTCD1, PDAP1, ZSCAN25, TMEM225B,
ARPC1B, MYH16, PPP1R9A, BRI3, TAC1, CD36, STEAP1, ZNF609, SMURF1, CLDN12, ATP5MF, ATP5MF-PTCD1, CPSF4, RNY4, CDK6, BAIAP2L1, PON1, LIMK1, EIF4H, LAT2, GTF2IRD1, MIR590, ELN, NPTX2, CYP3A7-CYP3A51P,
CYP3A5, CYP3A7, ZNF789, KPNA7, ARPC1A, TMEM243, GRM3, ABCB4, CROT, TP53TG1, TECPR1, GJC3, TRIM4, OR2AE1, BHLHA15, STEAP2, ABCB1, UPK3B, UCHL5, RUNDC3B, SEMA3C, USP20, NCF1C, TRIM73, TRIM74,
STAG3L1, CASTOR2, NSUN5P1, TMEM60, PHTF2, RFC2, SLC25A13, AZGP1, AZGP1P1, ZKSCAN1, ZNF3, ZSCAN21, STAG3, TRAPPC14, LAMTOR4, GAL3ST4, CASTOR3P, MIR4658, PVRIG, GPC2, SPDYE3, EPO, POP7, PILRB, GNB2,
GIGYF1, PILRA, SPACDR, MEPCE, NYAP1, PMS2P1, ZCWPW1, TSC22D4, PPP1R35, PCOLCE, ACTL6B, MOSPD3, TFR2, UFSP1, SRRT, SLC12A9, EPHB4, TRIP6, MBLAC1, CNPY4, SH2B2, TRRAP, CYP3A4, CYP3A43, MIR5692C2,
DMTF1, LOC100289561, MIR4285, SPDYE6, ELAPOR2, CFAP69, SSC4D, YWHAG, MAGI2-AS2, MAGI2-AS3, ZNHIT1, PLOD3, MOGAT3, CLDN15, FIS1, MIR4653, VGF, AP1S1, ACHE, SERPINE1, NAT16, TRIM56, MUC12, STAG3L2, PMS2P5,
CLCN4, GTF2IRD2B, RCC1L, POM121C, SPDYE5, PMS2P3, MUC17, FGL2, PMS2P9, COPS6, GTPBP10, SAP25, FBXO24, PCOLCE-AS1, LRCH4, TAF6, LARGE-AS1, CCL26, ARMC10, CCDC146, BLOC1S5-TXNDC5, RPL13AP17, HSPB1, MIR4651, RHBDD2,
SNORA14A, TMEM120A, POR, MDH2, STYXL1, LAMB1, DLD, CBLL1, SLC26A4-AS1, DUS4L, PRKAR2B, HBP1, CCL24, GTF2I, DTX2P1-UPK3BP1-PMS2P11, ZP3, RPL19P12, NAPEPLD, CLIP2, HIP1, MYL10, DNAJB9, THAP5, AGFG2, PNPLA8,
LINC02903, PIK3CG, CCDC71L, DYRK1A, SLC8A1, LRRC17, AQR, IKZF2, APTR, GSAP, EPHA5, ORAI2, BCAP29, RSBN1L, PTPRM, ADAM22, PSMC2, PMPCB, SLC26A5, DNAJC2, LOC100630923, PRKRIP1, LAMC3, NCF1, GTF2IRD2,
GALK2, MIR4716, NDUFAF4P1, COPS2, EIF3IP1, MDFIC, LINC01004, LHFPL3-AS2, LHFPL3-AS1, TES, KMT2E-AS1, DYNC1I1, SLC26A4, SEMA3D, AP4M1, EFCAB10, RINT1, GPR22, KMT2E, SEMA3A, SYNE2, GPR85, SMIM30, TMEM168, FBXL13,
LSMEM1, MIR3666, PTPN12, LINC01002, FDPSP2, CDHR3, SLC26A3, CNN2, COG5, GAMT, EFNA2, DAZAP1, CERT1, FAM174C, SEMA3E, RPS15, PCSK4, REEP6, ADAMTSL5, C19orf25, MEX3D, MBD3, APC2, SYPL1, ATXN7L1,
IFRD1, CRPPA-AS1, LAMB4, PACRG, ORC5, ARHGAP45, ABCA7, LINC01107, DTX2, R3HDM4, CYP2A6, SRPK2, MISP, PALM, MIR4745, GRIN3B, TMEM259, WDR18, AZU1, PTBP1, MIR3187, PLPPR3, NDUFS7, ATP5F1D, MIDN,
CIRBP-AS1, PLK5, UQCR11, MUM1, DPY19L2P2, CDK14, BICC1, ASB1, AGAP5, CFD, ELANE, PRTN3, MED16, POLR2E, FLJ43879, ESPNL, LOC151174, SCLY, PER2, LOC643387, HES6, IFT54, RAPGEF6, PPP1R3A, POLRMT,
HCN2, RNF126, FGF22, BSG, CIRBP, CERS6, CLRN3, NPS, NAMPT, INSYN2A, SEPTIN9, LINC00290, FOXP2, CYP2A7, GPX4, KLHL30, MIR2467, ILKAP, MIR4441, PP14571, MIR149, RNPEPL1, GZMM, CDC34, KISS1R,
TPGS1, CIMAP1D, MADCAM1, CBARP, UBP1, DPH1, OVCA2, MIR132, MIR212, PAWR, HIC1, CLUH, ZNF277, OR1G1, FOXI2, OR1A2, OR1D2, SAMTOR, OR1A1, OR3A1, OR3A2, MIR4269, MKI67, LOC150935, OR4F17,
MIR5090, MIR4467, LRWD1, POLR2J, ALKBH4, TWIST2, CACNA2D1, TSR1, SRR, SNORD91B, SNORD91A, MNT, CAPN10, DUSP28, LOC200772, AGXT, MAB21L4, SEC24C, BMS1P4, GLUD1P3, PRSS57, C2CD4C, ARID3A, MIR1253, PAFAH1B1,
SERPINF2, OR1E2, OR1D4, OR1E1, OR3A3, ASPA, SPATA22, TFEC, MGC16025, MIR22, WDR81, MIR22HG, TLCD2, TRPV3, RPA1, METTL16, STK25, BHLHA9, UBE2F, TRARG1, P2RX5, P2RX5-TAX1BP3, EMC6, TAX1BP3, BOK,
GPC1, GPR35, FSTL3, UBE3A, ATP2A3, TCF3, MYBBP1A, GGT6, SPNS2, OR4C11, P2RX1, ST6GAL1, CAMKK1, HASPIN, RTN4RL1, PTPRE, SHPK, OR3A4P, PDCD1, RTP5, MIR4297, CTAGE7P, GLRX3, MIS18BP1, IMMP2L,
CUX1, SRPX, MYO1C, PITPNA-AS1, SCARF1, RILP, PRPF8, INPP5K, COPS9, OR6B3, OR6B2, PRR21, GNG7, SEPTIN2, MIR4440, FANCM, NEU4, UBE2F-SCLY, ATG4B, THAP4, ANO7, HDLBP, OR1D5, MTERF4, PLPP2,
FRG2B, SERPINF1, ANKRD30BP2, C10orf143, EBF3, FUOM, MIR3944, CALY, ECHS1, PRAP1, SPRN, ZNF511, TUBGCP2, OTOS, CRK, SLC43A2, SMYD4, MIR4786, GAL3ST2, D2HGDH, PPP1R7, SGSM2, SPMAP2, NCBP3, PCLO,
PIMREG, AIPL1, LINC01168, VMO1, PSMB6, MINK1, CHRNE, PLD2, C17orf107, GLTPD2, TM4SF5, PFN1, CAMTA2, RNF167, SLC25A11, SPAG7, GP1BA, ENO3, INCA1, SLC52A1, CTNS, BNIP3, LINC01164, PPP2R2D, KIF1C,
ADAM8, SCART1, MRM3, NKX6-2, CRPPA, TBL1X, ZSWIM6, NDUFA10, MIR378C, DERA, TBC1D28, ONECUT3, ZNF594, USP6, ING5, DTYMK, ZNF232, SMG6, AQP12B, AQP12A, YWHAE, LINC02870, PWWP2B, RPAIN, LOC728392,
MIS12, C1QBP, DERL2, RABEP1, ADGRA1, CXCL16, ZMYND15, MED11, ARRB2, ARMC2, LRRC27, IFT22, TLCD3A, DBIL5P, GEMIN4, MIR4520-1, C17orf100, MIR4520-2, ALOX15P1, TUBB8, SLC47A1, GLOD4, PUDP, SLC13A5, ADGRL2,
LINC00222, STRAP, EPS8, LIAT1, B9D1, MIR1180, MAPK7, RNF112, MFAP4, EVPLL, ANKMY1, CYB5D2, FOXO3B, ZNF286B, MIER2, SMTNL2, VAV3, FARP2, AKT3, EPN2-IT1, EPN2-AS1, SRRM3, RFLNB, PELP1, PITPNM3,
KIAA0753, TXNDC17, MED31, CIMAP1A, UTF1, MIR202, KNDC1, VENTX, DEPDC1B, SHROOM2, ALDH3A2, KIF1A, PART1, ANKFY1, UBE2G1, KRT17P5, TRIM16L, AKAP10, PLXNA4, SACK1G, WSCD1, SLC47A2, NUP88, POMZP3, LOC100133091,
DPYSL4, MIR5692A1, PAOX, PSG2, STK11, ARHGEF15, SLC25A35, RANGRF, FBXW10, TVP23B, LHFPL3, XAF1, RPL26, RNF222, PITPNA, LOC100128288, KRABD2, SPDYE4, CCDC42, SCIMP, MGMT, ZZEF1, PASK, ZFP3, LPP,
SBNO2, ASCC3, NLRP1, TIMM22, FAM185A, ATP8B3, LOC728323, MFSD6L, FBXO39, RELN, EYA1, MIEF2, SMCR8, FLII, LLGL1, ALKBH5, EPN2, CLEC10A, RNASEK-C17orf49, SLC16A11, MIR497HG, SLC16A13, MIR195, BACC1, ALOX12,
RNASEK, LOC100506713, MIR497, BCL6B, VAMP2, PRPSAP2, ASGR2, BORCS6, MIR4521, NDEL1, TMEM107, DOC2B, PLSCR3, MIR324, ACADVL, GABARAP, PHF23, CLDN7, DVL2, SLC2A4, ELP5, CTDNEP1, ALOX12P2, ASGR1, MGC12916,
LOC100130950, CNTROB, YBX2, CDRT15, PLD6, ULK2, COPS3, TRPV1, NLGN2, TMEM256-PLSCR3, TMEM256, MIR3183, SYNCRIP, PDE4D, PIK3R5, TRAPPC1, PIK3R6, SHMT1, KCNAB3, SCARNA21, CHD3, LOC284023, TNFSF13, TNFSF12, TNFSF12-TNFSF13,
TOP3A, PER1, AURKB, MYH10, MAGOH2P, SCO1, ADPRM, MYH3, PFAS, CHD9, LOC284009, TNK1, GPS2, ACAP1, EIF5A, NEURL4, POLR2A, SLC35G6, DLG4, CFAP52, HES7, ALOX12B, MIR4314, TEKT1, GUCY2D,
ALOXE3, NRCAM, FLCN, KDM6B, CYB5D1, NAA38, TMEM88, SNX14, RPL29P2, LINC00324, SHC2, CTC1, CHRNB1, SPEM1, SPEM2, FGF11, TMEM102, TMEM220, EFNB3, MED9, RASD1, ZBTB4, FAM106C, TMEM95, MYH1,
SBF2, ALOX15B, MIR4731, MPRIP, LMTK2, PIRT, TMEM238L, DHX33, ZNF287, ZNF624
